Organism: Caenorhabditis elegans
Source: WormEnrichr library GO Biological Process GeneRIF Predicted zscore
Set type: genes predicted for the term from their co-expression with genes already linked to it

Genes (200):
T06F4.1, fmil-1, ckr-1, unc-41, nep-26, rimb-1, unc-7, lgc-38, gar-1, unc-36, F14B6.2, plc-1, nhr-1, mgl-3, unc-10, sipa-1, unc-47, dop-2, ccb-1, tyra-3, arcp-1, mpz-1, dmsr-8, nep-21, lgc-56,
flp-1, cab-1, Y106G6G.2, T12A7.2, T28D6.5, sbt-1, gpa-7, arrd-17, bug-1, unc-9, mfsd-6, rpy-1, drn-1, kvs-3, tpan-1, rgs-6, mec-1, srsy-2, unc-103, lge-1, npr-3, rga-6, apt-9, tpa-1, C06E7.2,
egl-21, snt-3, nrsn-1, pdf-1, lec-3, gnrr-4, tbc-8, klu-1, unc-2, unc-13, cest-19, shw-1, unc-77, qui-1, slo-2, trp-2, nssp-60, unc-104, sto-2, gar-2, daf-37, H10E21.5, F54E4.3, eat-4, F21D12.3,
clh-2, che-7, pde-1, ubc-17, cah-2, aex-6, nlp-8, egl-8, W05H12.1, H01G02.3, pghm-1, trk-1, exp-2, unc-18, ckr-2, snt-4, snt-1, clip-1, tbc-16, madd-4, acr-19, C26D10.6, VM106R.1, unc-58, F20D6.8,
sul-2, npr-16, F25E5.16, unc-17, nssp-70, unc-1, egl-2, gbb-2, lim-9, abts-3, cwp-5, Y54G2A.26, tom-1, frm-3, cdka-1, sad-1, scd-2, rbf-1, twk-17, cal-4, ilcr-1, pll-1, rab-3, frm-8, ser-2,
kcnl-1, pitp-1, sue-1, npr-7, lgc-46, seb-3, tag-180, sol-1, nep-11, gbb-1, pdfr-1, glc-4, trp-1, twk-43, nrx-1, ssr-2, dyc-1, avr-14, F54G2.1, ZC581.9, npr-2, cho-1, sng-1, glb-24, ida-1,
nanp-1, dgk-3, aex-3, glc-3, unc-80, F32B5.7, che-12, shl-1, aexr-3, syd-1, lgc-39, prhg-1, cmk-1, cpna-5, F19C6.3, DH11.5, kin-1, pde-4, F10E7.9, lgc-58, ZK265.7, glr-5, snt-7, K05F1.6, cha-1,
C03H5.6, glb-25, rhgf-1, acy-2, jnk-1, dgk-1, unc-43, F28E10.1, dyn-1, dgk-5, marc-5, jip-1, unc-14, dmsr-1, ncx-4, unc-79, shk-1, amt-3, gpcp-1, dop-5, ptl-1, unc-25, cah-6, glr-1, inx-1

Set: regulation of cation channel activity (GO:2001257)
